Organism: Homo sapiens
Source: Enrichr library Rare Diseases AutoRIF Gene Lists
Set type: genes associated with a disease
Resource: https://amp.pharm.mssm.edu/geneshot/

Genes (17):
AFP, CD99, DICER1, DROSHA, EGFR, ERBB2, GAN, HRAS, ITCH, MSN, MYOD1, MYOG, PAX3, POLE, PREP, SOX2, STRAP

Gene set: Sarcoma botryoides
